Organism: Homo sapiens
Source: miEAA, GO Annotations indirect mature

microRNAs (1):
hsa-miR-335-5p

microRNA set: mechanosensitived potassium channel activity (GO:0098782)
